Transcription factor: FOXA3 (forkhead box A3)
Species: Homo sapiens
Database: ChEA3 tissue library, fibroblast
Content: genes co-expressed with the factor in samples of this tissue

Co-expressed genes (300):
APOA1, UGT1A9, HNF1A, ALDOB, FGL1, NHERF4, NR0B2, UGT1A3, SERPINA1, PKD2L1, HKDC1, APOC3, UGT1A6, GBA3, HABP2, MTTP, SLC13A2, SLC2A2, GSTA2, VTN, EPS8L3, APOA4, UGT1A2P, AWAT1, CREB3L3,
GOLT1A, CCL15-CCL14, PLA2G12B, RDH12, IGLV7-46, HGD, APOB, TM4SF18, RNF186, SERPINC1, GLRA4, FAM3D, HNF4A, CLRN3, CYP2A6, NAT2, AGXT2, LYZL6, ACE2, OR9A2, IGLV7-43, FGB, DIO1, CLLU1-AS1, OTOGL,
ERICH4, FGA, IHH, ABCB1, CP, ABCC2, AKR7A3, SLC6A13, TLCD4, PRODH2, DNAJB3P, SEMA3G, AC114812.5, SERPINA6, LRRC31, ACSL5, SOFU1, XPNPEP2, AGT, MUC3A, HAO1, GPD1, F2RL1, IGSF23, CLDN2,
LAD1, HP, TMIGD1, DEFB103A, DEFB103B, AQP7P2, RBM47, CLTRN, CLDN7, CLRN2, C11orf86, LBP, LRRC37A12P, APOM, ITIH2, LY75, PPBPP2, C11orf97, SLC2A14, NHERF1, RAPGEF5, SMLR1, ANO2, ALB, PCK1,
GLS2, OR7E14P, ABLIM1, MT1H, GJB1, LY75-CD302, DDI2, CGN, C5orf67, FGFR4, CAMSAP3, NALF2, KRT40, MUC13, UGT1A5, DIAPH1, F11R, SPINT1, OTX2, RP11-40A7.2, KIF13B, GLYATL1, MUC17, CRIPTOP7, UGT1A7,
MAJIN, PLEKHA8, VRTN, GAL, MMP15, B4GALNT3, DENND1C, SNTB1, AKAP12, EPCAM, FZD5, PLEKHA7, FABP1, VN1R51P, SERPINF2, SPANXN3, AC093698.4, SLC2A3, SPX, FBN3, ARHGEF16, SPMAP2, AQP7P4, RP11-407N17.3, ALPK3,
AIF1L, FAM220CP, CGNL1, LAPTM4B, APOC1, AKAP1, RNF44, COL9A3, CIDEC, ZIC3, ENTREP2, AP1M2, MT1G, PDZK1, HACD2, PLPPR3, LLGL2, RAB17, UGT1A1, LSR, ITLN2, AK4, CBX2, PIK3R5, MAL2,
KEL, CRIPTO, DHCR24, GGT1, KDF1, TM4SF4, VANGL2, RBP2, EIF4EBP2, TMIGD3, CNTNAP2, LL22NC03-24A12.9, CLDN6, NKAIN4, ARHGAP40, KIF12, TDRP, RCOR2, RPS6KA1, ZIC2, AHCYL1, HPD, SALL4, NMRK2, FOXJ1,
DBNDD1, AFDN, PHF8, TMT1B, RIPPLY1, IGLON5, CFAP65, G3BP2, KCNK5, TMEM125, PRSS8, IGF2R, AKR1B10, UGT3A2, YBX2, CTSV, FGFR3, FAM184A, C1orf115, PNMA3, RP11-815D16.1, CRYGC, HK2, SOX13, GRIK5,
GPC4, GRB7, SFRP5, GJA10, KCNQ2, CUX2, SBK1, ESRP1, GALNT17, MYCN, FOXA2, ENTPD5, ALPL, PDZD4, PRSS45P, SPTBN2, PCDH1, CAMKV, TM4SF5, GCNT2, CCDC88C, TRBV6-5, CACNA1B, LIN28A, SINHCAF,
ABHD2, APOE, ARHGAP4, RBPMS2, EPHX3, SALL2, COBL, ANO9, ARID3B, LRRN1, GLDC, LIN28B, FNBP1L, SLC16A1, SYT6, NBEAL2, SUSD2, NKAIN1, PTPN6, EDA, AFM, GPRIN2, BPIFA2, TMEM121B, RCC2,
CBLC, SHISAL2B, N4BP3, CCKBR, SEPHS1, COL26A1, CLVS2, JPH1, CNMD, SMPDL3B, TMEFF1, MAT1A, MAP7, GABRB3, ALDH4A1, AC005077.14, STK35, CCDC177, C13orf42, HSD11B2, CYP2S1, ZBED10P, ZFP42, PROKR1, ZSCAN10
